Organism: Danio rerio
Source: Gene Ontology annotations
Aspect: biological process
Evidence codes: IDA direct assay; IGI genetic interaction

Genes annotated directly (3):
- kdsr (3-ketodihydrosphingosine reductase): acts upstream of or within, IGI with ZFIN:ZDB-GENO-191121-8 PMID:30718751
- sphk2 (sphingosine kinase 2): acts upstream of or within, IGI with ZFIN:ZDB-GENO-191121-8 PMID:30718751
- smpd2a (sphingomyelin phosphodiesterase 2a): acts upstream of or within, IDA PMID:25168245

Further genes annotated to more specific terms (9):
pik3cg, s1pr1, si:rp71-17i16.5, s1pr3b, s1pr4, s1pr2, s1pr3a, spns2, s1pr5a

GO term: sphingolipid mediated signaling pathway
The series of molecular signals mediated by a sphingolipid.
Identifier: GO:0090520
Synonyms: sphingolipid mediated signal transduction; sphingolipid-mediated signaling pathway
Parent terms: is a signal transduction
Child terms with annotated genes: sphingosine-1-phosphate receptor signaling pathway (9)
